hindlimb morphogenesis
Macaca mulatta, Gene Ontology annotations

The process in which the anatomical structures of the hindlimb are generated and organized.

Identifier: GO:0035137
Parent terms: is a limb morphogenesis
Child terms with annotated genes: embryonic hindlimb morphogenesis (5)
Aspect: biological process
Evidence codes: IEA electronic annotation; ISS sequence or structural similarity

Genes annotated directly (1):
- TFAP2B (transcription factor AP-2 beta): involved in, IEA; ISS

Further genes annotated to more specific terms (5):
TBX4 PITX1 OSR1 AFF3 WNT7A
